# PMC4496176-oncotarget-06-8687-s002.xls-prostate down-regulated-Unnamed 15

Organism: Homo sapiens
Source: Enrichr library Rummagene signatures
Set type: gene sets mined from supplementary tables of open-access papers
Resource: https://rummagene.com/

Labelled down (68):
- RPS4X (ribosomal protein S4 X-linked)
- RPS3 (ribosomal protein S3)
- RPL35A (ribosomal protein L35a)
- RPLP2 (ribosomal protein lateral stalk subunit P2)
- RPL10A (ribosomal protein L10a)
- RPL22L1 (ribosomal protein L22 like 1)
- RPL19 (ribosomal protein L19)
- RPS6 (ribosomal protein S6)
- RPS14 (ribosomal protein S14)
- RPL23A (ribosomal protein L23a)
- RPL7 (ribosomal protein L7)
- RPS27A (ribosomal protein S27a)
- UBA52 (ubiquitin A-52 residue ribosomal protein fusion product 1)
- RPL22 (ribosomal protein L22)
- RPL11 (ribosomal protein L11)
- RPL15 (ribosomal protein L15)
- RPL10L (ribosomal protein L10 like)
- RPS29 (ribosomal protein S29)
- RPS7 (ribosomal protein S7)
- RPL34 (ribosomal protein L34)
- RPL29 (ribosomal protein L29)
- RPL23 (ribosomal protein L23)
- RPS11 (ribosomal protein S11)
- RPS24 (ribosomal protein S24)
- RPL30 (ribosomal protein L30)
- RPL3 (ribosomal protein L3)
- RPS18 (ribosomal protein S18)
- RPL36AL (ribosomal protein L36a like)
- RPL8 (ribosomal protein L8)
- RPS26P11 (ribosomal protein S26 pseudogene 11)
- RPL36A (ribosomal protein L36a)
- RPS28 (ribosomal protein S28)
- RPS27L (ribosomal protein S27 like)
- RPS25 (ribosomal protein S25)
- RPL13 (ribosomal protein L13)
- RPL18 (ribosomal protein L18)
- RPL9 (ribosomal protein L9)
- RPS15A (ribosomal protein S15a)
- RPS5 (ribosomal protein S5)
- RPL36 (ribosomal protein L36)
- RSL24D1 (ribosomal L24 domain containing 1)
- RPL37AP8 (ribosomal protein L37a pseudogene 8)
- RPL12 (ribosomal protein L12)
- RPS19 (ribosomal protein S19)
- RPS26 (ribosomal protein S26)
- RPL27 (ribosomal protein L27)
- RPS27 (ribosomal protein S27)
- RPL24 (ribosomal protein L24)
- RPL27A (ribosomal protein L27a)
- RPS23 (ribosomal protein S23)
- RPL37 (ribosomal protein L37)
- RPL32 (ribosomal protein L32)
- RPLP1 (ribosomal protein lateral stalk subunit P1)
- HNRNPH2 (heterogeneous nuclear ribonucleoprotein H2)
- RPS15 (ribosomal protein S15)
- RPL31 (ribosomal protein L31)
- RPL6 (ribosomal protein L6)
- RPS21 (ribosomal protein S21)
- RPL28 (ribosomal protein L28)
- RPL37A (ribosomal protein L37a)
- RPS16 (ribosomal protein S16)
- RPL38 (ribosomal protein L38)
- MRPL13 (mitochondrial ribosomal protein L13)
- RPS9 (ribosomal protein S9)
- RPL14 (ribosomal protein L14)
- RPL3L (ribosomal protein L3 like)
- RPL39 (ribosomal protein L39)
- FAU (FAU ubiquitin like and ribosomal protein S30 fusion)

Study: PMC4496176
